Organism: Homo sapiens
Source: DisGeNET, all sources
Class: Sign or Symptom

Score below 0.1, mostly text-mined (11):
- COMT (catechol-O-methyltransferase)
- DMP1 (dentin matrix acidic phosphoprotein 1)
- OPRK1 (opioid receptor kappa 1)
- OPRM1 (opioid receptor mu 1)
- SMS (spermine synthase)
- STAR (steroidogenic acute regulatory protein)
- TNF (tumor necrosis factor)
- PART1 (prostate androgen-regulated transcript 1)
- IFIH1 (interferon induced with helicase C domain 1)
- OTULIN (OTU deubiquitinase with linear linkage specificity)
- RSS

Disease: Oral pain
UMLS: C0221776
